# RanGAP (Ran GTPase activating protein)

Organism: Drosophila melanogaster
Source: TFLink, small- and large-scale evidence

Targets (1):
bs
